# HOXA6 (homeobox A6)

Organism: Homo sapiens
Source: ChEA3 tissue library, colon
Content: genes co-expressed with the factor in samples of this tissue

Co-expressed genes (300):
LILRP2, PFN1P8, RAB28P5, ALX3, AC009120.3, RP13-33H18.1, RAB40AL, SMURF2P1, RP11-343C2.9, ENPP7P4, RP11-141C7.5, CTD-2547E10.6, AC010642.2, RP11-690I21.3, AP002884.2, ST3GAL1P1, BMS1P3, AC090958.5, AC213203.1, PFN1P3, RP11-553K23.2, PFN1P6, RPL13P6, AC010547.9, RPS21P4,
RP11-551L14.8, RP11-23J9.7, MRPL35P3, BMS1P7, GPR79P, AC130709.1, RP11-402G3.3, RP11-392E22.5, ENPP7P1, RP11-119D9.4, ENPP7P7, HMGB1P35, PDZK1P1, HMGN2P47, CTD-2313N18.7, HCG9P5, RP11-84A14.6, AC131097.4, RP1-172N19.1, SPDYE18, TTC36, GLUD1P6, RP11-303G3.6, AC005779.2, RP11-369J21.13,
CTC-295J13.3, OR5BK1P, MOXD2P, RP11-382B18.5, RP11-885B4.2, AC007228.8, OR2A1, SPINK7, ENPP7P3, RP11-403I13.4, RP11-157L3.6, RP11-433C9.3, XX-FW81066F1.2, RP3-511B24.5, RP11-15B24.3, IFITM4P, DEFB109B, HMGN2P35, PRSS51, RP4-614O4.11, RP11-50E11.2, DEFB109D, RP11-113C12.4, RP11-481L19.3, TRGV1,
RP11-403I13.9, DEFB131A, GIMD1, HMGN2P38, RP11-262H14.11, PGBD4P3, AC018804.6, UOX, RP13-210D15.4, CTD-2207L17.1, RP3-465N24.5, DASS-23B5.1, FAM86HP, NBPF5P, PTCHD3P1, RP11-23J9.6, CLDN34, RP11-74M13.5, CR848007.2, PPP1R2P1, RP11-508N22.9, RP11-64D22.5, RP11-481L19.2, AC025263.3, AC114737.3,
PFN1P4, ENPP7P2, CTXN2, AC144568.4, STRIP1, RP11-12A20.11, SCAMP1, RP11-894J14.5, MED28P7, RFPL1, AC016582.2, RP11-100G15.12, KCNK4, RP13-210D15.9, AC004381.8, RP11-458D21.5, PTP4A1P6, FAM25BP, GOLGA8M, ZNF705A, AP005242.1, KRT89P, RP11-248C1.3, CTC-459F4.6, OR6E1P,
BMS1P4, RP5-937E21.8, RP11-141C7.2, FAM25A, OR52H2P, RP11-1221G12.2, FAM25G, OR8T1P, RP11-204M4.2, PFN1P10, CTC-250P20.2, MT1CP, RPSAP41, CEACAM20, DFFBP1, RP11-206L10.8, RP11-214K3.25, ETDB, NUP210P3, HCG22, PARP4P3, HSFY2, RP11-266K4.1, BP-2171C21.2, DEFB109A,
ZNF839P1, BMS1P2, AC007283.4, CDRT15, ULK4P2, AF011889.5, TEX21P, OR14A2, GABARAPL3, GRIFIN, ACKR5, CALR4P, AC073464.7, CYP4A26P, ANTXRLP1, MGAM2, RP11-727A23.8, TDH, CCDC179, SLC6A21P, RP11-343C2.7, ABCB1, NUPR2, CPLX3, SULT1A3,
RP11-192I24.1, NKX2-2, OR5AH1P, OR2C3, UBE2L2, RP11-98L12.2, DCST1, RP11-96C23.11, RP11-55J15.2, KIF28P, AC000095.12, KRTAP5-2, UBE2Q2P11, ACOT6, ERLEC1P1, RP11-330M2.4, RP11-404P21.9, MRPS6P2, SERTM2, NIPA2P1, RP11-402G3.5, CSPG4P13, C5orf67, SPTLC1P1, FBP2,
CEP164P1, RSU1P3, MIPEPP3, NUS1P2, HMGN2P27, RP11-106M3.2, GS1-259H13.13, OR52V1P, CD99P1, RBMY2EP, VPS11, AC073135.8, CICP6, PDPK2P, RP11-474N8.9, LBX2, CCDC192, RP11-346J10.2, RP11-403P17.5, ADAM20P1, GPR61, PPP1R2P2, FAM238A, GJA9, RP11-586K12.13,
ACR, RP4-777O23.3, OR7E13P, RP11-505K9.4, CSPG4P11, GS1-124K5.8, RP11-440I14.4, TRIM26BP, RP11-100G15.10, TMED11P, AC007875.2, NBPF1, YTHDF3, AL450992.6, RP11-12A20.13, CCL27, SNX18P26, CCDC150P1, SERGEF, AC055876.1, RP5-875O13.6, RP11-69H7.2, HNRNPA1P62, RP11-403F21.4, FAM90A2P,
RP11-1223D19.1, ZNF883, RP11-496H1.1, ATE1OSP, RP11-340E6.1, PLGLA, TRIM17, RP11-495P10.10, ALG1L2, FAM86FP, RP11-741G21.1, PDXDC2P, AC243587.1, HMGN2P5, RP4-533D7.3, INCA1, RP11-231C14.6, RP11-6B6.3, LINC00674, PZP2P, AC023908.1, GLUD1P2, RP11-453E17.3, RP11-123K3.4, ANKRD18CP,
AGAP5, IMPA1P1, FAM91A3P, CSPG4P10, RP11-182J1.14, CSPG4P5, CH17-478G19.2, R3HDML, RPL23AP34, AC068279.3, CLEC20A, LGALS9DP, HMGB3P20, BPIFB9P, FAM187B2P, CASP8AP2, SEC16B, SIGLEC22P, AC096579.13, AC093724.2, RP11-1396O13.1, FAM27D1, KRT73, RP11-1277A3.2, LMAN1L
